regulation of pH
Homo sapiens, Gene Ontology annotations

Any process involved in the maintenance of an internal equilibrium of hydrogen ions, thereby modulating the internal pH, within an organism or cell.

Identifier: GO:0006885
Synonyms: hydrogen ion homeostasis
Parent terms: is a monoatomic cation homeostasis; is a biological regulation
Child terms with annotated genes: pH reduction (3); regulation of intracellular pH (91)
Aspect: biological process
Evidence codes: IDA direct assay; IEA electronic annotation; IMP mutant phenotype; ISS sequence or structural similarity; TAS traceable author statement

Genes annotated directly (6):
- ATP6V0A4 (ATPase H+ transporting V0 subunit a4): involved in, IMP PMID:10973252
- ATP6V1B1 (ATPase H+ transporting V1 subunit B1): acts upstream of or within, IMP PMID:9916796 | involved in, IMP PMID:12414817
- PDK2 (pyruvate dehydrogenase kinase 2): involved in, ISS; IEA
- PDK4 (pyruvate dehydrogenase kinase 4): involved in, ISS; IEA
- SLC26A4 (solute carrier family 26 member 4): involved in, ISS
- SLC9A1 (solute carrier family 9 member A1): involved in, TAS PMID:8283968; IDA PMID:8901634; IEA

Genes annotated directly: involved in, IEA (8):
- SLC9A3 (solute carrier family 9 member A3)
- SLC9A8 (solute carrier family 9 member A8)
- SLC9A4 (solute carrier family 9 member A4)
- SLC9A5 (solute carrier family 9 member A5)
- SLC9A9 (solute carrier family 9 member A9)
- SLC9A6 (solute carrier family 9 member A6)
- SLC9A7 (solute carrier family 9 member A7)
- SLC9A2 (solute carrier family 9 member A2)

Further genes annotated to more specific terms (81):
ADCY10, ATP1A4, ATP4B, ATP5F1B, ATP6AP1, ATP6AP2, ATP6V0A1, ATP6V0A2, ATP6V0B, ATP6V0C, ATP6V0D1, ATP6V0D2, ATP6V0E1, ATP6V0E2, ATP6V1A, ATP6V1B2, ATP6V1D, ATP6V1F, ATP6V1H, AVP, AVPR1A, CA2, CFTR, CHP1, CHP2,
CLCN3, CLN3, CLN5, CLN6, CREG1, DMXL1, DMXL2, FASLG, GPHRA, GPHRB, GPR39, GRN, HVCN1, LACC1, LAMP1, LAMP2, OCA2, PPT1, RAB20, RAB38, RAB39A, RAB7A, RNASEK, ROGDI, SLAMF8,
SLC11A1, SLC12A5, SLC26A3, SLC26A6, SLC45A2, SLC4A1, SLC4A10, SLC4A2, SLC4A3, SLC4A4, SLC4A5, SLC4A7, SLC4A8, SLC4A9, SLC7A11, SLC9B1, SLC9C1, SLC9C2, SNAPIN, TCIRG1, TESC, TM9SF4, TMEM175, TMEM87A, TMEM9,
TPCN2, UBE3A, VMA12, VMA21, VMA22, WDR7
